nuclear membrane organization
Candidozyma auris, Gene Ontology annotations

A process that is carried out at the cellular level which results in the assembly, arrangement of constituent parts, or disassembly of the nuclear inner or outer membrane.

Identifier: GO:0071763
Synonyms: nuclear membrane organisation
Parent terms: is a membrane organization; part of nuclear envelope organization
Child terms with annotated genes: nuclear membrane fusion (1); nuclear membrane reassembly (1); mitotic nuclear membrane organization (2); nuclear membrane biogenesis (5)
Aspect: biological process
Evidence codes: IEA electronic annotation

Genes annotated directly: acts upstream of or within, IEA (4):
- B9J08_000511
- B9J08_002137
- B9J08_003050
- B9J08_003360

Further genes annotated to more specific terms (8):
- B9J08_001018
- B9J08_001036
- B9J08_001115
- B9J08_001616
- B9J08_002420
- B9J08_003324
- B9J08_003878
- B9J08_004068
